Organism: Drosophila melanogaster
Source: FlyEnrichr library GO Biological Process GeneRIF Predicted zscore
Set type: genes predicted for the term from their co-expression with genes already linked to it

Genes (47):
18w, AGO1, aPKC, chif, chn, ck, CtBP, DCP2, DIP2, disp, dlp, EcR, ed, enok, Eph, Ephrin, Fak, fs(1)h, fwd, g, Gug, jing, jvl, kis, klar,
kug, Lrrk, par-1, Pcf11, PDZ-GEF, PlexA, PlexB, pod1, Psi, psq, Ptp4E, RhoGAPp190, rno, S, scrib, sdk, shg, skd, spen, Sxl, Tnks, wnd

Gene list: negative regulation of gene silencing by RNA (GO:0060967)
